Compound: batrachotoxin
Species: Homo sapiens
Database: Probes & Drugs

Targets (8):
- SCN5A (sodium voltage-gated channel alpha subunit 5): activator; biochemical pActivity 7.6
- SCN2A (sodium voltage-gated channel alpha subunit 2): agonist; biochemical pActivity 9.1
- SCN9A (sodium voltage-gated channel alpha subunit 9): activator
- SCN4A (sodium voltage-gated channel alpha subunit 4): activator
- SCN3A (sodium voltage-gated channel alpha subunit 3): activator
- SCN10A (sodium voltage-gated channel alpha subunit 10): activator
- SCN8A (sodium voltage-gated channel alpha subunit 8): activator
- SCN1A (sodium voltage-gated channel alpha subunit 1): activator
